# HOXA3

Organism: Homo sapiens
Source: miEAA, NPInter precursor

microRNAs (2):
- hsa-mir-1296
- hsa-mir-99b
